Organism: Gallus gallus
Source: Gene Ontology annotations
Aspect: molecular function
Evidence codes: IBA biological aspect of ancestor; IEA electronic annotation

Genes annotated directly (1):
- A0A8V1AJP1: enables, IBA

Genes annotated directly: enables, IEA (15):
A0A8V0ZI85, A0A8V1A8S3, ACKR4, CCR2, CCR4, CCR5, CCR6, CCR7, CCR8, CCR8L, CCR9, CX3CR1, CXCR4, CXCR5, XCR1

Further genes annotated to more specific terms (4):
ACKR3, CXCRL, E1BVU0, GPR75

GO term: chemokine receptor activity
Combining with a chemokine, and transmitting the signal from one side of the membrane to the other to initiate a change in cell activity. Chemokines are a family of small chemotactic cytokines; their name is derived from their ability to induce directed chemotaxis in nearby responsive cells. All chemokines possess a number of conserved cysteine residues involved in intramolecular disulfide bond formation. Some chemokines are considered pro-inflammatory and can be induced during an immune response to recruit cells of the immune system to a site of infection, while others are considered homeostatic and are involved in controlling the migration of cells during normal processes of tissue maintenance or development. Chemokines are found in all vertebrates, some viruses and some bacteria.
Identifier: GO:0004950
Parent terms: is a G protein-coupled chemoattractant receptor activity; is a cytokine receptor activity
Child terms with annotated genes: C-C chemokine receptor activity (14); C-X-C chemokine receptor activity (4)
